GO term: aminopeptidase activity
Species: Candida tropicalis MYA-3404
Database: Gene Ontology annotations
Description: Catalysis of the hydrolysis of a single N-terminal amino acid residue from a polypeptide chain.
Identifier: GO:0004177
Parent terms: is a exopeptidase activity
Child terms with annotated genes: metalloaminopeptidase activity (1)
Aspect: molecular function
Evidence codes: IEA electronic annotation

Genes annotated directly: enables, IEA (8):
CTRG_02746, LAP41, CTRG_03718, CTRG_04076, CTRG_03767, CTRG_02467, CTRG_04069, LAP4

Further genes annotated to more specific terms (1):
APE2
